Organism: Homo sapiens
Source: ChEA3 tissue library, other lower GI
Content: genes co-expressed with the factor in samples of this tissue

Co-expressed genes (300):
COBL, PTPN3, KIF13B, CDH1, ACOT11, FAM13A, CHKA, TMEM62, ABO, LMO7, B4GALT4, OVOL1, SYNJ2BP, PNP, CAPN3, CDC14B, RNF103, GCOM1, SNAP23, MYCL, TMEM139, SMAD1, CALM1, RBM47, MAL2,
PGCKA1, RP11-568K15.1, ZNF839, CPT2, MTHFD1P1, ZBTB45P2, AC068279.3, DAB1, EFL1, RIPK4, BCAR3, CDC14A, SCUBE1, SNRPCP4, PARP4, FUT4, AP1G2, PDPK1, RALGPS1, C1QTNF3-AMACR, PLEKHA7, CDX1, RP11-419C5.2, BRINP3, ANO5,
DGAT2, RPL23AP81, RAB27B, VWA7, REP15, MSH5-SAPCD1, DNMBP, GLYCTK, CERS6, NT5DC1, BLNK, DGKG, ZNF518A, NPAS2, AGAP9, ZNF410, LRRC8B, SNX18P9, PDZK1, GALNT7, PDXDC1, RP11-726G1.1, TJP2, ELF3, HEATR4,
MALRD1, NPNT, BAALC, SLC37A4, SIGLEC16, ENPP7P8, TMEM184A, RP11-275F13.3, DGKD, MGAT2, ZNF337, CAPN9, RP11-903H12.5, TCP10L3, SLC35A3, FAM91A1, PRSS3, AF011889.5, SPNS3, RP11-468E2.1, PCGF3, CCDC150P1, RP4-777O23.3, METTL17, CERS2,
C3orf85, CSPG4P10, FLVCR2, RP11-146B14.1, SULT1A4, CD101, CCDC85C, ENPP7P14, RP11-295P9.13, RP11-119J18.1, SMURF1, NFATC3, LMNTD2, LIMD1, CDH9, PVALEF, CSPG4P11, PTPRK, KIAA1671, RAB11FIP1, SMIM31, FER1L6, RP11-62H7.3, ZNF761, SCG3,
UNC13B, DNM1P51, BRI3BP, SEC16B, PHB1P12, GLUD1, ZNF57, RAP1GAP2, CYP4F30P, SULT1A1, AC007677.2, RPL23AP14, MYB, MLEC, TMEM229A, TRPM5, FAM231D, LMTK2, KHDRBS2, VIPR1, TMEM238L, DIP2C-AS1, AC007326.1, MROH3P, OVOS2P,
EHHADH, TET3, ZNF550, BMS1P1, NUTM2A, RP11-307F22.2, L3MBTL1, RPS9P1, NKX2-2, SORD2P, RP11-248C1.3, MCTP2, NBPF1, HAPSTR1, CA7, TUBAL3, SLC30A5, AGAP4, CUL9, BMS1P2, RP13-726E6.2, GPN1, YTHDF3, RP11-1280N14.3, TRIM40,
PRSS51, F11, USP3, FKBP4, RNASE4, KRT18P7, KRTAP5-11, CTD-2649C14.1, CH17-472G23.4, ZNF101P2, AC002429.5, TIAM2, TBC1D14, KDM4A, ARAP2, RP11-203P23.2, CTXND1, ACMSD, RP3-461F17.3, RP1-131F15.2, DYRK2, MALL, RP11-496H1.1, KDM4E, PARGP1,
RP11-844P9.2, GHRL, CALR4P, TAF1, CD96, TLX1, RHOF, UHRF2P1, ADRB3, DDN, ULK4P1, MAN2A2, FAM184A, MANEAL, FDPSP7, WEE2, RP11-250H24.2, GIMD1, RP5-875O13.7, RNF186, SULT1A2, KRT18P31, DNMT3L, OR2A7, MKRN3,
PDXDC2P, PCBP2, RP11-167N24.3, FOXN3, OR56B4, RP11-515E23.1, RP11-77K12.5, RCAN3, RP11-551L14.8, PLEKHH1, HCG27, AC073150.6, XKR7, ADAM20P1, RP11-96C23.11, RP11-403F21.4, CCRL2, OR2A1, HNRNPA1P17, RP11-495P10.10, HTR3E, RP11-141C7.2, TUBGCP3, OCLN, CYP4F11,
EPB41, PIK3R6, ENPP7P10, RP11-453E17.3, RP11-12A20.4, DEFB131A, TMEM102, MYOT, ENPP7P4, AC007875.2, CYP4F35P, MST1L, HNRNPA1P10, AP003419.11, RP11-64D22.5, PICK1, KRT73, RP11-756A22.7, GANC, MAPKBP1, PARG, CCDC162P, RP11-361M10.3, RP11-6L6.2, TRIM39,
AC213203.1, FAM238B, ZBTB45P1, FAM184B, NR2E3, GUCY2C, AP1B1P1, BEND7, BMS1P3, RP13-210D15.4, FAM91A3P, CDRT15P1, ZP3RP, CRHBP, AGAP5, TTC36, HSD17B2, SMG1P6, PHB1P8, NUTM2D, CCDC183, GTF3C2, CPSF1P1, RP11-23J9.7, RP11-43F13.1

Transcription factor: IRF6 (interferon regulatory factor 6)
